Organism: Dictyostelium discoideum
Source: Gene Ontology annotations
Aspect: cellular component
Evidence codes: IBA biological aspect of ancestor

Genes annotated directly (1):
- DDB_G0284383 (hypothetical protein): part of, IBA

GO term: Noc2p-Noc3p complex
A heterodimer associated with 66S preribosomes; predominantly nucleoplasmic, but also locates to the nucleolus; involved in ribosomal large subunit biogenesis.
Identifier: GO:0030691
Parent terms: is a Noc complex; part of preribosome, large subunit precursor
